Gene list: Plasma Cell Lung Human
Species: Homo sapiens
Database: Enrichr library CellMarker 2024
Set type: marker genes of a cell type
Resource: http://bio-bigdata.hrbmu.edu.cn/CellMarker/

Genes (15):
- IRAG2 (inositol 1,4,5-triphosphate receptor associated 2)
- SDC1 (syndecan 1)
- IGLL5 (immunoglobulin lambda like polypeptide 5)
- XBP1 (X-box binding protein 1)
- GCSAM (germinal center associated signaling and motility)
- SUSD3 (sushi domain containing 3)
- MS4A1 (membrane spanning 4-domains A1)
- MZB1 (marginal zone B and B1 cell specific protein)
- CD38 (CD38 molecule)
- DERL3 (derlin 3)
- HSP90B1 (heat shock protein 90 beta family member 1)
- TNFRSF17 (TNF receptor superfamily member 17)
- FKBP11 (FKBP prolyl isomerase 11)
- CD79A (CD79a molecule)
- JCHAIN (joining chain of multimeric IgA and IgM)
